Disease: short-rib thoracic dysplasia 8 with or without polydactyly
Species: Rattus norvegicus
Database: Rat Genome Database disease ontology annotations
Description: An asphyxiating thoracic dystrophy that has material basis in compound heterozygous mutation in the WDR60 gene on chromosome 7q36.
Identifier: DOID:0110094
Synonyms: short rib polydactyly syndrome 6; SHORT RIB-POLYDACTYLY SYNDROME, TYPE VI; SRPS6; SRTD8
Parent terms: is a asphyxiating thoracic dystrophy; is a autosomal recessive disease
Evidence codes: ISO sequence orthology

Genes annotated directly (1):
- Dync2i1 (dynein 2 intermediate chain 1): ISO from OMIM; ISO from ClinVar PMID:16199547
